# decreased histone H3-K9 dimethylation at silent mating-type cassette during vegetative growth

Organism: Schizosaccharomyces pombe
Source: PomBase single-locus phenotype annotations

A cellular process phenotype observed in the vegetative growth phase of the life cycle in which the dimethylation of lysine at position 9 of histone H3 in silent mating-type cassettes occurs to a lower extent than normal.

Genes whose perturbation gives this phenotype (19):
- caf1 (CCR4-NOT core DEDD family RNase subunit Caf1): caf1delta (deletion, Chromatin immunoprecipitation experiment) PMID:37279920
- clr3 (class 2 histone deacetylase Clr3): clr3delta (deletion, Chromatin immunoprecipitation experiment) PMID:21253571
- clr4 (histone lysine H3-K9 methyltransferase (Suv39) Clr4): clr4-I418P (amino_acid_mutation, Not assayed or wild type, Chromatin immunoprecipitation experiment) PMID:28682306; clr4-IDR-Mut2 (amino_acid_mutation, Not assayed or wild type, Chromatin immunoprecipitation experiment) PMID:40923761; clr4-W31G (amino_acid_mutation, Not assayed or wild type, Chromatin immunoprecipitation experiment) PMID:18345014; 4 more
- cul4 (CLRC complex subunit, cullin 4): cul4-1 (fusion_or_chimera, Not assayed or wild type, Chromatin immunoprecipitation experiment) PMID:16127433
- cut4 (anaphase-promoting complex platform subcomplex scaffold subunit Apc1): cut4- (unknown, Not assayed or wild type, Chromatin immunoprecipitation experiment) PMID:19117951
- cut9 (anaphase-promoting complex TPR lobe subcomplex subunit Cut9/Apc6): cut9-665 (amino_acid_mutation, Not assayed or wild type, Chromatin immunoprecipitation experiment) PMID:19117951
- hht1 (histone H3 h3.1): hht1-K14R (amino_acid_mutation, Not assayed or wild type, Chromatin immunoprecipitation experiment) PMID:31468675; hht1-K14A (amino_acid_mutation, Not assayed or wild type, Chromatin immunoprecipitation experiment) PMID:31468675; hht1-K9A (amino_acid_mutation, Not assayed or wild type, Chromatin immunoprecipitation experiment) PMID:31468675
- hht3 (histone H3 h3.3): hht3-K9M (amino_acid_mutation, Not assayed or wild type, Chromatin immunoprecipitation experiment) PMID:27648579
- lsd1 (histone demethylase SWIRM1): lsd1-deltaHMG (partial_amino_acid_deletion, Knockdown, Chromatin immunoprecipitation experiment) PMID:32295063
- lsd2 (histone demethylase SWIRM2): lsd2-deltaC (partial_amino_acid_deletion, Knockdown, Chromatin immunoprecipitation experiment) PMID:32295063
- mot2 (CCR4-Not complex subunit Mot2): mot2-C37A (amino_acid_mutation, Overexpression, Chromatin immunoprecipitation experiment) PMID:37279920; mot2delta (deletion, Chromatin immunoprecipitation experiment) PMID:37279920
- nuc2 (anaphase-promoting complex TPR lobe subcomplex subunit Apc3): nuc2- (unknown, Not assayed or wild type, Chromatin immunoprecipitation experiment) PMID:19117951
- pds5 (sister chromatid cohesion factor Pds5): pds5delta (deletion, Chromatin immunoprecipitation experiment) PMID:31278118
- raf1 (CLRC ubiquitin ligase complex WD repeat subunit Raf1/Dos1): raf1delta (deletion, Chromatin immunoprecipitation experiment) PMID:16157682
- raf2 (CLRC ubiquitin ligase complex subunit Raf2): raf2delta (deletion, Chromatin immunoprecipitation experiment) PMID:16157682
- rrp6 (exosome 3'-5' exoribonuclease subunit Rrp6): rrp6delta (deletion, Chromatin immunoprecipitation experiment) PMID:17450151
- set3 (putative histone H3 lysine methyltransferase Set3): set3delta (deletion, Chromatin immunoprecipitation experiment) PMID:27538348
- shf1 (histone H2B-K119 ubiquitin ligase complex (HULC) subunit Shf1): shf1delta (deletion, Chromatin immunoprecipitation experiment) PMID:35908934
- swi6 (heterochromatin (HP1) family chromodomain protein Swi6): swi6delta (deletion, Chromatin immunoprecipitation experiment) PMID:22683269; swi6delta (deletion, Chromatin immunoprecipitation experiment) PMID:19117951; swi6delta (deletion, Chromatin immunoprecipitation experiment) PMID:26438724

Identifier: FYPO:0002355
Synonyms: decreased histone H3 K9 dimethylation at silent mating-type cassette during vegetative growth; decreased histone H3-K9 dimethylation at mating-type region heterochromatin during vegetative growth; decreased histone H3K9 dimethylation at silent mating-type cassette during vegetative growth; decreased histone H3K9me2 at silent mating-type cassette during vegetative growth; decreased histone lysine H3 K9 dimethylation at silent mating-type cassette during vegetative growth; decreased silent mating-type cassette histone H3-K9 dimethylation during vegetative growth
Parent terms: is a decreased histone H3-K9 dimethylation during vegetative growth; is a abnormal histone methylation at silent mating-type cassette during vegetative growth
